PMC4562327 F1
Homo sapiens, Enrichr library PFOCR Pathways 2023

Study: PMC4562327
Set type: genes read from a pathway figure of a published paper
Resource: https://pfocr.wikipathways.org/

Genes (9):
- BMP6 (bone morphogenetic protein 6)
- BMP15 (bone morphogenetic protein 15)
- AMH (anti-Mullerian hormone)
- WNT4 (Wnt family member 4)
- FSHR (follicle stimulating hormone receptor)
- KL (klotho)
- FOXL2 (forkhead box L2)
- AR (androgen receptor)
- GDF9 (growth differentiation factor 9)
